# TE-1

Organism: Homo sapiens
Source: Harmonizome dataset COSMIC Cell Line Gene Mutation Profiles
Set type: cell line
Association: gene-cell line associations by mutation of gene in cell line
Measurement: gene mutation by data aggregation

A immortal human esophagus-derived cell line cell that has the characteristics: Human cell line derived from esophageal cancer. Squamous cell carcinoma. TKG0462(Deposited from Tohoku Univ.). (Cell Line Ontology, CLO_0051369)

Genes (583):
SMPDL3A, CRB1, AASDHPPT, NLRP2, BHLHE23, NDUFS1, CDHR3, SCAPER, YIF1A, PUM3, PRPF8, FKBP15, ATP7A, GNB3, DLC1, SLC22A13, SPTBN1, PRR25, CNTRL, ZNF280D, MYO9B, HRG, KCNAB1, SPATA31D1, PTPRB,
PMF1, ITIH5, OTOA, KHNYN, PDE3A, RRH, MYRIP, SLC6A19, NCOR2, ANGPTL2, CYP4F11, ZNF175, ASTE1, CHST12, PKP1, TP53, LY75, GPR137, PRR12, PIWIL3, WASHC4, MYO3B, OSBPL8, GRAMD2B, USP21,
EYS, CHMP5, PLK1, TAAR8, DST, PCMTD2, TKTL1, SLIT2, EME1, SRF, ANAPC2, NPVF, COL22A1, CSDE1, PCSK6, CACNA1H, PARP6, CCDC18, KRT24, SHPRH, HTR3C, STON1-GTF2A1L, NRGN, KPTN, CFAP251,
FNDC1, ERBB2, ZNF350, PLXNA4, USP40, SLC35E3, NIN, UNC13C, CD180, ZP4, AK7, PARP10, MYBPC3, ADAMTS14, ITGA11, HIRA, SI, COL6A6, ASB15, TSSK2, RFPL1, STON1, TRIM10, NCKAP1, UCHL3,
PAN2, IGSF9, FRMPD2, CSN3, CEP131, BPTF, ANO5, G6PC2, NEURL4, ZNF492, PHTF1, ATP8A1, SQSTM1, ALDH18A1, MRPL58, SBDS, COL6A3, MARS1, PTPN12, MBD5, MUC5B, DOCK2, FSD2, ZNF716, NBAS,
WNK1, SYT2, PCDHA10, GGNBP2, BRPF3, CRTC1, SIRT4, VPS8, FCGR1A, EPHA3, MYH6, TUBGCP6, NOC2L, AGBL1, TAS2R20, KMT2D, AKAP9, TMEM132E, KMT2C, ARHGEF11, SMAD4, LILRB5, FBXL4, TPSD1, FLNB,
BLK, ARID5B, SAMD9L, TRAF4, MKS1, SAMD8, PCDHB6, HPS1, CEP164, MALT1, EXOC5, DNAH5, PCLO, CYLC2, PCDHGA4, GOLGA3, DNAJB4, PCNA, GPD1, KIR3DL1, PRB1, FAM193A, MAGEB6, DVL1, IL36A,
ACSM1, NOTCH1, DOCK5, MDGA2, FCSK, DEDD2, CTNS, KLHL28, MFSD2B, TRIM7, SIGLEC1, TRPC5, PPP1R15B, MUC4, ANAPC4, TMEM200A, PDIA2, RUFY3, MUC5AC, TYK2, CCL2, DROSHA, ZNF513, OR5AK2, STYK1,
PYHIN1, EXO1, UBR4, PRRC2B, FLG, EID1, MMEL1, SNPH, IL7R, LMNA, DDX50, TAAR6, MPP4, HERC5, EPB41L3, PRIM2, TFAP2E, POLR3A, SNCAIP, C1QTNF8, FOXK1, BRD10, SH3TC1, KIAA1671, INCENP,
MCFD2, NOTCH3, TCHH, GRIN3A, SLC9A4, AHNAK2, GNAT2, ZC3H6, MTCH1, SZT2, NALCN, SDHA, LY6H, PHF12, CLSTN1, TTLL8, SDC3, WDR90, SETDB1, TESK2, KIF13A, FLNC, ZNF574, LAMA3, BRCA1,
XYLT2, PRND, USP16, DONSON, WDR17, MKI67, DIS3, SLITRK2, PIK3C2G, USP24, AKAP13, RIPK2, MIOX, SH3KBP1, MYO1F, MRRF, NIBAN2, SYNE3, DELE1, OR4N4, NBPF10, DCAF12L2, VWDE, KANK4, RANBP9,
ANK1, ZNF10, SLC7A5, DCPS, LENG8, CBR4, RNF168, LRIT1, PRPS1L1, WDR72, CACNA1G, CCDC57, RPL12, HAPLN3, ACOT11, ZMYM5, RSBN1L, BRAF, ANGPTL3, ATP2A2, RBM34, KLHL38, DNAH3, MS4A4E, AMPD2,
ADGRL2, SYNE2, MXI1, AP5Z1, HIVEP3, TRIO, IRX4, GPD2, BCAT1, BLTP1, ATAD2B, SLC4A2, UBAP2, CHD5, NPAS4, ILKAP, MYO1D, TTN, SPATA31D4, MYH8, DIS3L2, CREBBP, KAT14, ZNF37A, ADGRE5,
ARHGAP25, PDIA6, PTPN14, DHX29, ADAMTS9, EP300, ADGRB3, SLC2A3, EFNA3, SNW1, MS4A2, PNN, AHNAK, TGM6, PLG, HSPA14, HLA-C, CALHM4, SPSB3, ABCF3, IRAG2, SLC35D2, SPPL2C, SLC45A1, RNF39,
NIBAN3, LTBP1, DNAH11, RBM4, UNC5CL, ITGB4, OR6S1, FCHSD1, PIEZO1, RB1, PKD1L1, FCRL5, RP9, TJP1, TCF7L2, TTLL6, TOM1L2, KRTAP5-1, RBP3, HEBP1, MYO1G, NUP153, ARHGEF17, RNF182, ZNF598,
PRR14, FBXO36, CABIN1, CYP21A2, ALG10B, KL, WDR64, MTAP, TXNDC11, RFX1, CAPS2, GRIN2B, OR2T2, ING4, UNC119B, SPPL2A, PCSK9, GOLGA8J, CERT1, SBNO2, PRRC2A, TMEM52, PBX2, DOCK6, IL5,
COL5A1, SPHK1, HSPA8, LTBP2, FLI1, RRP1B, PALB2, GGTLC2, ACAN, KRT75, POLQ, DNA2, ALDH1A3, SKIC3, NUDT9, KRT35, ZNF668, METTL8, B4GALT1, SRP54, TNRC18, SAP130, CUX1, SMG1, ZIK1,
ASPM, SPATS2, TGM5, BOD1L1, AVL9, GART, OGFR, AKAP10, PIP5K1A, IMPG2, PAK6, MMP16, SORCS1, TACC2, LHFPL6, SREK1IP1, SGMS2, PPP3CC, TUBA3C, PDXDC2P-NPIPB14P, DIP2B, OBSCN, TRPA1, PREX2, NFRKB,
MUCL3, SRRM2, VPS13D, SLC15A1, MUC13, ZNF142, LRRC61, CNR1, KIF14, TENT4B, NID2, TNN, LAMB1, OR2F2, ZNF835, TRPM4, AMIGO3, NEB, TSC22D4, ZNF229, PDZD2, HUWE1, TNC, PRKCQ, GOLGA6B,
HADHA, DTL, BRPF1, DNMT3L, ATF6, VPS13B, RBM20, RNF157, SPTA1, TCF23, KRT13, FAM47C, HACE1, MZF1, HYDIN, CEACAM18, AKNA, TNR, PACS1, IFT56, H3-3A, ADGRB2, CORO2A, IGSF1, KATNIP,
CEP76, NME4, DDX55, OTOG, GOLGB1, NUCKS1, KCNU1, NACAD, MARK1, SYPL2, TFEB, TRPM6, DPF1, IDS, RETREG1, USP42, GTF2I, TRAF3IP2, CAND1, KLK1, ZNF98, GNPNAT1, NOTCH2NLA, ZFHX4, FRMPD1,
HLA-DQB1, SPOPL, MYH3, EXOC3, THADA, ARAP1, PPP1R10, GEN1, ZNF28, MAPK4, TARBP2, SYT15, HECW1, ERN1, HCFC1, CFAP92, PSMD13, SEC16A, JMJD1C, KLK15, EHD3, THNSL1, GMPR2, AQP8, SVEP1,
HAX1, BAG3, EFS, RPH3A, PLAAT5, CYTH3, UPF2, SLC12A7, ANKRD26, KY, USP26, LRRC37B, SOAT1, MYO1B, MYO18B, ZNHIT3, PRDM10, KRTAP4-4, CST4, MUC16, KIF21B, DCP1B, GPBAR1, KIR2DL3, ODAD2,
D2HGDH, KIF26B, SLCO1B7, SMC6, DMD, TTC6, NRG1, THBS4
